Organism: Dictyostelium discoideum
Source: Gene Ontology annotations
Aspect: biological process
Evidence codes: IBA biological aspect of ancestor

Genes annotated directly (1):
- dhps (deoxyhypusine synthase): involved in, IBA

Further genes annotated to more specific terms (2):
amd1, spsA

GO term: spermidine metabolic process
The chemical reactions and pathways involving spermidine, N-(3-aminopropyl)-1,4-diaminobutane.
Identifier: GO:0008216
Synonyms: spermidine metabolism
Parent terms: is a polyamine metabolic process
Child terms with annotated genes: spermidine biosynthetic process (2)
